# HSPA9

Organism: Homo sapiens
Source: Harmonizome dataset Pathway Commons Protein-Protein Interactions
Set type: interacting protein
Association: protein-protein associations from low-throughput or high-throughput protein-protein interaction data
Measurement: association by data aggregation

heat shock 70kDa protein 9 (mortalin). This gene encodes a member of the heat shock protein 70 gene family. The encoded protein is primarily localized to the mitochondria but is also found in the endoplasmic reticulum, plasma membrane and cytoplasmic vesicles. This protein is a heat-shock cognate protein. This protein plays a role in cell proliferation, stress response and maintenance of the mitochondria. A pseudogene of this gene is found on chromosome 2.[provided by RefSeq, May 2010] (NCBI Entrez Gene Database, 3313)

Genes (2577):
A1CF, AAK1, AAMP, AARS1, AARS2, AASS, ABAT, ABCB7, ABCD1, ABCD3, ABCE1, ABCF1, ABHD10, ABHD14A, ABT1, ACAA1, ACACA, ACACB, ACAD9, ACADM, ACADS, ACADVL, ACAT1, ACIN1, ACLY,
ACO2, ACOT8, ACOT9, ACOX1, ACP1, ACSL3, ACSL4, ACSM3, ACTA1, ACTA2, ACTB, ACTBL2, ACTC1, ACTG1, ACTG2, ACTN1, ACTN2, ACTN3, ACTN4, ACTR2, ACTR3, ADAMTSL4, ADCY8, ADD1, ADD3,
ADGRF5, ADK, ADRB2, AFDN, AFF4, AFG3L2, AGBL1, AGK, AGL, AGO1, AGO2, AGO3, AGPAT5, AHCTF1, AHCY, AHNAK, AHSA1, AIFM1, AIMP1, AIMP2, AIP, AK2, AKAP1, AKAP8, AKR7A2,
AKT1, ALAD, ALB, ALDH18A1, ALDH1B1, ALDH1L2, ALDH2, ALDH3A2, ALDH9A1, ALDOA, ALDOC, ALKBH2, ALKBH5, ALKBH7, ALPI, ALYREF, AMPD1, ANAPC1, ANAPC2, ANAPC4, ANAPC5, ANGPT2, ANK2, ANKAR, ANKFY1,
ANKHD1, ANKRD17, ANO5, ANP32A, ANP32B, ANXA1, ANXA2, ANXA4, ANXA5, ANXA7, AP1B1, AP2A1, AP2A2, AP2B1, AP2M1, AP2S1, AP3B1, AP3D1, APEH, APEX1, API5, APLP1, APOA2, APOB, APOBEC3B,
APOBEC3C, APOE, APP, APRT, APTX, ARAF, ARCN1, ARF1, ARF5, ARFGEF2, ARG1, ARHGAP1, ARHGAP32, ARHGAP4, ARHGEF2, ARHGEF7, ARID3A, ARID3B, ARL2, ARMC8, ARPC3, ARPC4, ARPC5, ARR3, ARRB1,
ARRB2, ARSB, ASAH1, ASCC2, ASCC3, ASF1A, ASF1B, ASNS, ASPH, ASS1, ATAD1, ATAD3A, ATAD3B, ATAD3C, ATF2, ATG16L1, ATG3, ATG4A, ATG4B, ATG7, ATIC, ATL3, ATP1A1, ATP1A2, ATP1A3,
ATP1A4, ATP2A1, ATP2A2, ATP2A3, ATP2B1, ATP2B2, ATP2B3, ATP2B4, ATP4A, ATP5F1A, ATP5F1B, ATP5F1C, ATP5F1D, ATP5ME, ATP5MG, ATP5PB, ATP5PD, ATP5PO, ATP6V1A, ATP6V1B2, ATP6V1G2, ATP6V1H, ATP9A, ATR, ATXN10,
ATXN2L, AUH, AURKA, AURKB, AZGP1, AZI2, BABAM2, BACH2, BAG2, BAG4, BAG6, BAIAP2, BAP1, BCAP31, BCAR1, BCAR3, BCAS2, BCKDHA, BCL2, BCL2L2-PABPN1, BCLAF1, BECN1, BEND5, BLVRB, BMP2K,
BMS1, BOLA2, BPNT1, BRAF, BRCC3, BRI3BP, BRIX1, BTF3, BUB3, BUD23, BUD31, BYSL, BZW1, BZW2, C18orf32, C19orf53, C1QBP, C8orf33, CAB39, CACYBP, CAD, CALB1, CALCOCO2, CALD1, CALM1,
CALML5, CALR, CALU, CAMK1D, CAMK2D, CAMK2G, CAMKK2, CAMSAP3, CAND1, CANX, CAP1, CAPN1, CAPN2, CAPNS1, CAPRIN1, CAPZA1, CAPZB, CARD9, CARM1, CARS1, CAT, CAV1, CAVIN1, CAVIN3, CBL,
CBLB, CBR3, CBS, CBX3, CCAR1, CCDC124, CCDC59, CCDC86, CCDC88C, CCDC9, CCNC, CCT2, CCT3, CCT4, CCT5, CCT6A, CCT7, CCT8, CD2AP, CD59, CDC16, CDC20, CDC23, CDC27, CDC37,
CDC42, CDC5L, CDC73, CDCA4, CDCP1, CDH1, CDIPT, CDK1, CDK19, CDK2, CDK2AP1, CDK3, CDK4, CDK5, CDK6, CDK8, CDKN1A, CDKN2A, CDKN2AIP, CDSN, CEBPZ, CELF1, CELF2, CENPV, CEP170,
CEP250, CEP290, CEP57, CEP76, CFAP410, CFL1, CFTR, CHCHD1, CHCHD3, CHD3, CHD4, CHD9, CHERP, CHI3L1, CHLSN, CHMP2A, CHMP4B, CHTF18, CHTOP, CHUK, CIRBP, CIZ1, CKAP4, CKAP5, CKB,
CKM, CKMT1A, CLASP1, CLCA1, CLGN, CLIC1, CLINT1, CLNS1A, CLPB, CLPX, CLTA, CLTC, CLTCL1, CLU, CMAS, CMBL, CMSS1, CMYA5, CNBP, CNDP2, CNGA3, CNN3, CNOT1, CNOT10, CNOT11,
CNOT3, CNP, CNTNAP2, COA6, COASY, COBLL1, COL17A1, COLGALT1, COPA, COPB1, COPB2, COPE, COPG1, COPG2, COPS5, COPS6, COQ8A, CORO1C, CORO7, COX4I1, COXFA4, CPA1, CPAP, CPLX1, CPNE8,
CPS1, CPSF1, CPSF2, CPSF3, CPSF6, CPSF7, CPT1A, CPT2, CRISPLD2, CRK, CRKL, CRYBG1, CRYZ, CS, CSDE1, CSE1L, CSN2, CSNK1A1, CSNK2A1, CSNK2A2, CSNK2B, CSTA, CSTB, CSTF1, CSTF2,
CSTF3, CTCF, CTNNA1, CTNNA2, CTNNAL1, CTNNB1, CTNND1, CTPS1, CTPS2, CTSA, CTSD, CTSH, CTTN, CUL1, CUL2, CUL3, CUL4A, CUL4B, CUL5, CUL9, CWF19L1, CWF19L2, CYCS, CYFIP1, CYFIP2,
CYP2C8, CYP4Z2P, CYRIA, CYRIB, DAB2, DAGLB, DAP3, DARS1, DARS2, DAZAP1, DBN1, DBR1, DBT, DCD, DCPH1, DCTN2, DCUN1D1, DDAH1, DDB1, DDB2, DDOST, DDR1, DDRGK1, DDX1, DDX17,
DDX18, DDX20, DDX21, DDX23, DDX24, DDX27, DDX28, DDX31, DDX39B, DDX3X, DDX3Y, DDX41, DDX42, DDX46, DDX47, DDX5, DDX50, DDX52, DDX54, DDX55, DDX56, DDX6, DECR1, DECR2, DEK,
DENND3, DGAT2L7P, DGKE, DGKG, DGKH, DGKZ, DHCR24, DHCR7, DHRS2, DHX15, DHX16, DHX29, DHX30, DHX33, DHX36, DHX37, DHX38, DHX57, DHX8, DHX9, DIAPH1, DICER1, DIS3, DIS3L2, DKC1,
DLAT, DLD, DLST, DMD, DNAAF4, DNAH1, DNAH2, DNAH3, DNAJA1, DNAJA2, DNAJA3, DNAJB1, DNAJB11, DNAJC10, DNAJC13, DNAJC19, DNAJC7, DNAJC9, DNALI1, DNLZ, DNM1, DNM1L, DNM2, DNM3, DNMT1,
DOCK7, DOCK8, DOK1, DOK7, DPF2, DPY30, DPYSL2, DRC4, DRG1, DSC1, DSC2, DSG1, DSG4, DSP, DTD1, DTYMK, DUS3L, DUT, DYNC1H1, DYNC1I2, DYNC1LI1, DYNC1LI2, DYNLL1, E2F3, EBNA1BP2,
ECH1, ECHS1, ECI1, ECPAS, EDC4, EED, EEF1A1, EEF1A2, EEF1B2, EEF1D, EEF1E1, EEF1G, EEF2, EFNB1, EFTUD2, EGFR, EHHADH, EIF2AK2, EIF2B3, EIF2S1, EIF2S2, EIF2S3, EIF3A, EIF3B, EIF3C,
EIF3D, EIF3E, EIF3F, EIF3G, EIF3H, EIF3I, EIF3K, EIF3L, EIF3M, EIF4A1, EIF4A2, EIF4A3, EIF4B, EIF4E, EIF4G1, EIF4G2, EIF4G3, EIF4H, EIF5, EIF5A, EIF5A2, EIF5B, EIF6, ELAVL1, ELL2,
ELMO2, ELOB, ELOC, EMD, EMG1, EML4, ENO1, ENO2, ENO3, ENOX2, EP400, EPB41, EPB41L1, EPB41L2, EPB41L5, EPCAM, EPDR1, EPHA2, EPHA3, EPHB4, EPN1, EPPK1, EPRS1, EPS15, EPS15L1,
EPS8, ERAL1, ERBB2, ERC2, ERGIC3, ERH, ERI1, ERLIN1, ERLIN2, ERO1A, ERP29, ERP44, ERRFI1, ESD, ESF1, ESR1, ESRP2, ESYT1, ESYT2, ETF1, ETFA, EWSR1, EXO1, EXOC1, EXOC4,
EXOC5, EXOSC1, EXOSC10, EXOSC2, EXOSC3, EXOSC4, EXOSC5, EXOSC6, EXOSC7, EXOSC9, EZR, F7, F8, FABP5, FAF2, FAM120A, FAM199X, FAM91A1, FAR1, FARP1, FARS2, FARSB, FASN, FASTKD1, FASTKD2,
FASTKD4, FAU, FBL, FBXO2, FBXO22, FBXO25, FBXO33, FBXO6, FCF1, FDFT1, FEN1, FER, FERMT2, FERMT3, FGF1, FGFBP1, FH, FHL2, FHOD1, FIP1L1, FIS1, FKBP10, FKBP1A, FKBP4, FKBP8,
FLAD1, FLCN, FLG, FLG2, FLII, FLNA, FLNB, FLNC, FLOT1, FLOT2, FMR1, FN1, FNIP1, FOXK1, FOXK2, FSCN1, FTO, FTSJ3, FUBP1, FUBP3, FUS, FXN, FXR1, FYCO1, G3BP1,
G3BP2, G6PD, GABARAP, GABARAPL1, GABARAPL2, GADD45GIP1, GAK, GALK1, GANAB, GAPDH, GAR1, GARS1, GART, GCN1, GDI1, GDI2, GEMIN2, GEMIN4, GEMIN5, GFAP, GFPT1, GFPT2, GGCT, GGH, GINS3,
GLA, GLB1, GLDC, GLO1, GLRX3, GLUD1, GLYR1, GM2A, GMDS, GMPPA, GMPS, GNA11, GNA12, GNA13, GNAI1, GNAI2, GNAI3, GNAL, GNAO1, GNAS, GNAT3, GNB1, GNB1L, GNB2, GNB4,
GNL2, GNL3, GOLGA2, GOLGA7, GOLGB1, GOPC, GOT1, GP1BB, GPAM, GPATCH4, GPC4, GPC6, GPD2, GPI, GPKOW, GPN1, GPN3, GPR37, GPRC5A, GPS1, GRB10, GRB2, GRB7, GRK2, GRK3,
GRN, GRPEL1, GRSF1, GRWD1, GSK3A, GSK3B, GSN, GSTK1, GSTM1, GSTP1, GSTT1, GTF2A1, GTF2B, GTF2E1, GTF2E2, GTF2I, GTF3C1, GTF3C2, GTF3C3, GTF3C4, GTF3C5, GTPBP1, GTPBP10, GTPBP2, GTPBP4,
GUCY2F, GUF1, GUK1, GVINP1, GYG1, GYS1, H1-0, H1-1, H1-10, H1-2, H1-3, H1-4, H1-5, H2AC1, H2AC13, H2AC21, H2AC4, H2AX, H2AZ2, H2BC1, H2BC13, H2BC17, H2BC21, H2BC7, H3-3A,
H3-4, H4C6, HACD3, HADHA, HADHB, HARS1, HARS2, HAT1, HAUS2, HAX1, HBA2, HBE1, HBG1, HBG2, HBZ, HCFC1, HCFC2, HCLS1, HDAC1, HDAC2, HDAC5, HDAC6, HDGF, HDHD5, HDLBP,
HEATR1, HEATR3, HEBP2, HELLS, HERC2, HEXA, HEXIM1, HEXIM2, HIBCH, HIP1, HIP1R, HIRIP3, HK1, HK2, HKDC1, HLA-A, HLA-B, HLTF, HMGA1, HMGA2, HMGB1, HMGB2, HMGB3, HNF4A, HNRNPA0,
HNRNPA1, HNRNPA1L2, HNRNPA2B1, HNRNPA3, HNRNPAB, HNRNPC, HNRNPCL1, HNRNPD, HNRNPDL, HNRNPF, HNRNPH1, HNRNPH2, HNRNPH3, HNRNPK, HNRNPL, HNRNPLL, HNRNPM, HNRNPR, HNRNPU, HNRNPUL1, HNRNPUL2, HP1BP3, HPRT1, HPSE, HRNR,
HS2ST1, HSCB, HSD17B10, HSD17B4, HSDL2, HSP90AA1, HSP90AA2P, HSP90AA4P, HSP90AB1, HSP90AB2P, HSP90AB4P, HSP90B1, HSPA1B, HSPA1L, HSPA2, HSPA4, HSPA4L, HSPA5, HSPA6, HSPA7, HSPA8, HSPB1, HSPBP1, HSPD1, HSPE1,
HSPH1, HTATSF1, HUWE1, HYOU1, IARS1, IDH1, IDH2, IDS, IFI16, IFT54, IGF2BP1, IGF2BP2, IGF2BP3, IGF2R, IGHG1, IGHG2, IGHM, IGKV1-5, IK, IKBIP, IKBKB, IKBKE, IKBKG, IL1RAPL1, ILF2,
ILF3, ILKAP, IMMT, IMP3, IMPA1, IMPDH2, INA, INPP4B, INPPL1, INTS1, INTS3, INTS5, INTS6, IPO4, IPO5, IPO7, IPO8, IPO9, IQCB1, IQGAP1, IQGAP2, IQGAP3, IQSEC1, IRGQ, IRS4,
ISCA1, ISG20L2, IST1, ISY1, ITCH, ITGA11, ITGA5, ITGB1, ITGB2, ITGB4, ITSN2, JUN, JUP, KARS1, KAT2A, KBTBD6, KCNAB2, KCNH2, KCTD12, KCTD3, KDM1A, KEAP1, KHDRBS1, KHSRP, KIDINS220,
KIF26A, KIF2A, KIF2C, KIF3A, KIF5A, KIF5B, KIF5C, KIFC1, KLC1, KLC2, KLF16, KLHL12, KPNA2, KPNB1, KRT1, KRT10, KRT13, KRT14, KRT15, KRT16, KRT17, KRT18, KRT19, KRT2, KRT24,
KRT27, KRT3, KRT31, KRT32, KRT33B, KRT35, KRT4, KRT5, KRT6A, KRT6B, KRT6C, KRT7, KRT71, KRT75, KRT76, KRT77, KRT78, KRT8, KRT80, KRT81, KRT82, KRT85, KRT9, KTN1, KYAT3,
KYNU, L3MBTL3, LACTB, LAD1, LAMA5, LAMB2, LAMTOR5, LANCL1, LARP1, LARP4, LARP4B, LARS1, LBR, LCP1, LDHA, LDHAL6A, LDHB, LETM1, LETM2, LGALS1, LGALS3BP, LGALS4, LGALS7B, LGMN, LIG3,
LIMA1, LIMK1, LIN28B, LIN7A, LIN7C, LLGL1, LLGL2, LMAN2, LMNA, LMNB1, LMO7, LONP1, LOX, LPCAT1, LPCAT2, LRFN4, LRP1B, LRP4, LRPPRC, LRRC15, LRRC4, LRRC47, LRRC59, LRRC8C, LRRFIP2,
LRRK2, LSG1, LSM1, LSM12, LSM14A, LSM14B, LSM2, LSM3, LSM4, LSM6, LSM7, LTN1, LTV1, LUC7L, LUC7L2, LUC7L3, LUZP2, LYAR, LYPLA1, LYPLA2, LYZ, M6PR, MACF1, MACROD1, MACROH2A1,
MAG, MAGOH, MAGT1, MALSU1, MAP1A, MAP1B, MAP1LC3A, MAP1LC3B, MAP1S, MAP2K1, MAP2K2, MAP2K5, MAP3K1, MAP3K11, MAP3K14, MAP3K3, MAP3K7, MAP3K8, MAP4, MAP4K4, MAP7, MAP7D1, MAPK1, MAPK14, MAPK8,
MAPRE1, MAPRE2, MARCKS, MARCKSL1, MARK2, MARK3, MARK4, MARS1, MAT2A, MATR3, MAX, MAZ, MBNL1, MCAT, MCCC1, MCCC2, MCL1, MCM2, MCM3, MCM4, MCM5, MCM6, MCM7, MCU, MDH1,
MDH2, MDM2, MDN1, ME2, MED1, MED10, MED11, MED12, MED13, MED13L, MED14, MED15, MED16, MED17, MED18, MED19, MED20, MED21, MED22, MED23, MED24, MED25, MED26, MED27, MED28,
MED29, MED30, MED31, MED4, MED6, MED7, MED8, MED9, MELK, MEMO1, MET, METTL1, METTL16, METTL17, METTL21A, MGME1, MGMT, MICOS10, MICU1, MICU2, MIDEAS, MIF, MKI67, MLEC, MMAB,
MMP14, MMP2, MMRN1, MMUT, MOGS, MORF4L2, MOV10, MPDZ, MPG, MPHOSPH10, MPO, MPP2, MPRIP, MRE11, MRM1, MRM3, MRPL1, MRPL10, MRPL11, MRPL12, MRPL13, MRPL14, MRPL15, MRPL16, MRPL17,
MRPL18, MRPL19, MRPL2, MRPL20, MRPL21, MRPL22, MRPL24, MRPL27, MRPL28, MRPL3, MRPL32, MRPL37, MRPL38, MRPL39, MRPL4, MRPL40, MRPL41, MRPL43, MRPL44, MRPL45, MRPL46, MRPL47, MRPL48, MRPL49, MRPL50,
MRPL51, MRPL54, MRPL55, MRPL58, MRPL9, MRPS10, MRPS11, MRPS12, MRPS14, MRPS15, MRPS16, MRPS17, MRPS18A, MRPS18B, MRPS18C, MRPS2, MRPS21, MRPS22, MRPS23, MRPS24, MRPS25, MRPS26, MRPS27, MRPS28, MRPS30,
MRPS31, MRPS34, MRPS35, MRPS5, MRPS6, MRPS7, MRPS9, MRRF, MRTO4, MS4A5, MSH2, MSH3, MSH6, MSI2, MSN, MSR1, MTA2, MTAP, MTDH, MTFMT, MTG1, MTHFD1, MTHFD1L, MTIF2, MTPAP,
MTPN, MTR, MTRES1, MTREX, MUC13, MUC2, MVD, MVP, MYBBP1A, MYC, MYCBP, MYCBP2, MYH1, MYH10, MYH14, MYH9, MYL12A, MYL12B, MYL6, MYO18A, MYO1B, MYO1C, MYO1E, MYO1F, MYO6,
NAA15, NAA38, NACA, NAP1L1, NAP1L4, NAPA, NARS1, NARS2, NAT10, NAXE, NBR1, NCAPD2, NCAPD3, NCAPG, NCBP1, NCK1, NCK2, NCKAP1L, NCOA5, NCOA7, NCSTN, NDUFA13, NDUFA2, NDUFA9, NDUFAF3,
NDUFS1, NDUFS2, NDUFS3, NDUFS8, NDUFV1, NEDD1, NEDD4, NEDD8, NEFM, NEK1, NEK9, NELFA, NELFB, NELFCD, NELFE, NELL1, NFATC2IP, NFKB1, NFKB2, NFKBIA, NFKBIB, NFKBIE, NGRN, NHERF1, NHERF2,
NIBAN1, NIF3L1, NIP7, NIPSNAP1, NIPSNAP2, NKRF, NME1, NME2, NME4, NMT1, NOA1, NOB1, NOC2L, NOC3L, NOC4L, NOL8, NOLC1, NOM1, NOMO1, NONO, NOP10, NOP14, NOP16, NOP2, NOP53,
NOP56, NOP58, NOP9, NOS2, NOTCH3, NPEPPS, NPLOC4, NPM1, NQO1, NQO2, NRDC, NRF1, NSDHL, NSF, NSMAF, NSRP1, NSUN2, NSUN4, NTPCR, NUAK1, NUCB2, NUCLEOLIN, NUDC, NUDT1, NUDT16L1,
NUDT21, NUDT3, NUFIP2, NUMA1, NUP153, NUP155, NUP188, NUP205, NUP210, NUP214, NUP88, NUP93, NUP98, NUSAP1, NXF1, OAT, OGDH, OGDHL, OGT, OLA1, OPA1, OPLAH, OPTN, OSGEP, OTOP2,
OTUB1, OTUD4, OTULINL, OXA1L, OXCT1, OXSR1, P3H1, P4HA2, P4HB, PABPC1, PABPC3, PABPC4, PABPN1, PACS1, PAFAH1B1, PAFAH1B3, PAGR1, PAICS, PAIP2, PALS1, PAN2, PARN, PARP1, PARP2, PARS2,
PATL1, PATZ1, PBXIP1, PC, PCBD1, PCBP1, PCBP2, PCCA, PCCB, PCK2, PCLO, PCM1, PCMT1, PCNA, PCP4, PCP4L1, PDCD10, PDCD6, PDCD6IP, PDF, PDHA1, PDHB, PDIA3, PDIA4, PDIA6,
PDK3, PDPK1, PDXK, PEA15, PEBP1, PECR, PEF1, PEG10, PEG3, PELP1, PES1, PEX19, PFAS, PFDN2, PFKFB3, PFKL, PFKP, PFN1, PFN2, PGAM1, PGAM2, PGAM5, PGAP1, PGD, PGK1,
PGM2, PHB1, PHB2, PHF5A, PHGDH, PHKB, PHLDA1, PI4KA, PICALM, PIGK, PIK3C2A, PIK3R2, PIM1, PIN1, PIP, PIP4K2A, PIPOX, PITPNA, PKLR, PKM, PKN1, PKN2, PKP1, PKP2, PKP3,
PLA1A, PLAA, PLCB3, PLCD3, PLD2, PLEC, PLEKHA6, PLIN3, PLK1, PLOD1, PLOD3, PLRG1, PLS1, PLS3, PMM1, PMPCA, PMPCB, PMVK, PNKP, PNN, PNO1, PNP, PNPLA6, PNPT1, POF1B,
POFUT1, POFUT2, POLB, POLD1, POLD2, POLD3, POLDIP2, POLDIP3, POLG, POLG2, POLR1A, POLR1C, POLR1E, POLR1G, POLR2A, POLR2B, POLR2C, POLR2D, POLR2E, POLR2F, POLR2G, POLR2H, POLR2I, POLR2J, POLR2L,
POLR3A, POLR3B, POLR3C, POLR3D, POLR3E, POLR3F, POLRMT, POP1, POP4, POP5, POTEKP, PPA1, PPA2, PPIA, PPID, PPIG, PPIH, PPIL1, PPIL4, PPL, PPM1A, PPM1B, PPP1CA, PPP1CB, PPP1CC,
PPP1R10, PPP2CA, PPP2CB, PPP2R1A, PPP2R1B, PPP2R2A, PPP2R2B, PPP2R2D, PPP3CB, PPP3R1, PPP4C, PPT1, PRDX1, PRDX2, PRDX3, PRDX4, PRDX5, PRDX6, PRH2, PRKAA1, PRKAA2, PRKAB1, PRKAB2, PRKACA, PRKACB,
PRKAG1, PRKAG2, PRKAR2A, PRKCA, PRKCD, PRKCI, PRKCSH, PRKCZ, PRKDC, PRKN, PRMT1, PRMT5, PRORP, PRP4K, PRPF19, PRPF3, PRPF31, PRPF38B, PRPF39, PRPF4, PRPF40A, PRPF6, PRPF8, PRPH, PRR4,
PRRC2A, PRRC2C, PRSS1, PRXL2A, PSAP, PSD4, PSIP1, PSMA1, PSMA2, PSMA3, PSMA4, PSMA5, PSMA6, PSMA7, PSMB1, PSMB2, PSMB3, PSMB4, PSMB5, PSMB6, PSMB7, PSMC1, PSMC2, PSMC3, PSMC4,
PSMC5, PSMC6, PSMD1, PSMD11, PSMD12, PSMD13, PSMD14, PSMD2, PSMD3, PSMD4, PSMD6, PSMD7, PSMD9, PSME3, PSPC1, PTBP1, PTBP3, PTCD1, PTCD3, PTCH2, PTGES2, PTGES3, PTK2, PTK2B, PTPN11,
PTPN13, PTPN23, PTPRD, PTPRF, PTRH2, PUF60, PUM1, PUM3, PURA, PUS1, PUS7, PUS7L, PUSL1, PWP1, PXN, PYCR1, PYCR2, PYCR3, PYGB, PYGL, QARS, QDPR, QKI, QPCT, QPCTL,
R3HCC1, RAB10, RAB11B, RAB11FIP5, RAB13, RAB14, RAB15, RAB1A, RAB33B, RAB35, RAB39A, RAB3C, RAB3GAP2, RAB7A, RAC1, RAC2, RACK1, RAE1, RAMAC, RAN, RANBP1, RANBP2, RANBP6, RANBP9, RANGAP1,
RAP1B, RAP1GDS1, RAP2B, RAP2C, RARS1, RARS2, RASAL3, RASSF1, RASSF5, RAVER1, RB1, RBBP4, RBBP6, RBBP7, RBFA, RBM10, RBM12, RBM12B, RBM14, RBM15, RBM15B, RBM17, RBM19, RBM22, RBM25,
RBM26, RBM27, RBM28, RBM3, RBM34, RBM39, RBM4, RBM42, RBM4B, RBM7, RBMX, RBMXL1, RBMXL2, RBSN, RCBTB1, RCC1, RCC1L, RCC2, RCN2, RDX, RECQL, RECQL4, REL, RELA, RELB,
REPS1, RFC1, RFC2, RFC3, RFC4, RFC5, RGS3, RHOT1, RHOT2, RIF1, RIN2, RIPK1, RIPK3, RMDN1, RNASEH1, RNF146, RNH1, RNMT, RNPEP, RNPS1, RO60, ROCK1, RPA1, RPA2, RPA3,
RPAP2, RPF2, RPL10, RPL10A, RPL10L, RPL11, RPL12, RPL13, RPL13A, RPL14, RPL15, RPL17, RPL18, RPL18A, RPL19, RPL21, RPL22, RPL23, RPL23A, RPL24, RPL26, RPL26L1, RPL27, RPL27A, RPL28,
RPL3, RPL30, RPL31, RPL32, RPL34, RPL35, RPL35A, RPL36, RPL36A, RPL36AL, RPL37, RPL37A, RPL38, RPL4, RPL5, RPL6, RPL7, RPL7A, RPL7L1, RPL8, RPLP0, RPLP1, RPLP2, RPN1, RPN2,
RPP30, RPP38, RPS10, RPS11, RPS12, RPS13, RPS14, RPS15, RPS15A, RPS16, RPS17, RPS18, RPS19, RPS19BP1, RPS2, RPS20, RPS21, RPS23, RPS24, RPS25, RPS26, RPS26P11, RPS27, RPS27L, RPS28,
RPS29, RPS3, RPS3A, RPS4X, RPS4Y1, RPS4Y2, RPS5, RPS6, RPS6KA1, RPS6KA2, RPS6KA3, RPS6KA4, RPS6KA6, RPS7, RPS8, RPS9, RPSA, RPTN, RPUSD2, RPUSD3, RPUSD4, RRBP1, RRM1, RRP1, RRP12,
RRS1, RSL1D1, RTCA, RTCB, RTRAF, RUVBL1, RUVBL2, RXRB, RYK, S100A10, S100A11, S100A16, S100A4, S100A7, S100A8, S100A9, SAFB, SAFB2, SAG, SAMHD1, SAR1B, SARS1, SARS2, SART1, SART3,
SBF1, SCAF4, SCAMP3, SCAP, SCCPDH, SCD, SCFD1, SCFD2, SCRIB, SCYL1, SCYL2, SDAD1, SDC3, SDCBP, SDHA, SDHB, SDHC, SDHD, SEC16A, SEC22B, SEC23A, SEC23B, SEC24A, SEC24B, SEC24C,
SEC31A, SEC61A1, SEC63, SEPTIN2, SEPTIN7, SEPTIN9, SERAC1, SERBP1, SERPINB13, SERPINB2, SERPINB3, SERPINB4, SERPINB8, SERPINH1, SERTAD4, SET, SF1, SF3A1, SF3A2, SF3A3, SF3B1, SF3B2, SF3B3, SF3B4, SF3B5,
SFMBT1, SFN, SFPQ, SFXN1, SFXN3, SGO2, SGPL1, SH3BGRL2, SH3BP1, SHC1, SHMT1, SHMT2, SHOC2, SIK2, SIK3, SIN3A, SIRT1, SIRT3, SIRT7, SKA1, SKA2, SKA3, SKP1, SLC16A1, SLC16A3,
SLC1A3, SLC1A5, SLC25A1, SLC25A10, SLC25A11, SLC25A12, SLC25A13, SLC25A18, SLC25A24, SLC25A3, SLC25A4, SLC25A5, SLC25A6, SLC27A2, SLC27A4, SLC2A1, SLC3A2, SLC5A3, SLC7A5, SLC7A9, SLIRP, SLK, SLTM, SLX9, SMARCA1,
SMARCA4, SMARCA5, SMARCAL1, SMARCB1, SMARCC1, SMARCC2, SMC1A, SMC4, SMCHD1, SMN2, SMPD4, SMU1, SMURF1, SMURF2, SNCA, SND1, SNHG32, SNRNP200, SNRNP27, SNRNP70, SNRPA, SNRPA1, SNRPB, SNRPB2, SNRPC,
SNRPD1, SNRPD2, SNRPD3, SNRPE, SNRPF, SNRPG, SNU13, SNX27, SNX3, SNX4, SNX9, SOD2, SORL1, SOX15, SP1, SPART, SPATA24, SPATS2L, SPIN1, SPR, SPRR1A, SPRTN, SPTAN1, SPTBN1, SQOR,
SQSTM1, SREK1, SRI, SRM, SRP14, SRP9, SRPK1, SRPK2, SRPRA, SRPRB, SRPX, SRRM1, SRRM2, SRRT, SRSF1, SRSF10, SRSF11, SRSF2, SRSF3, SRSF4, SRSF5, SRSF6, SRSF7, SRSF9, SSB,
SSBP1, SSR4, SSRP1, STAT3, STAT5B, STAU1, STBD1, STIP1, STK10, STK3, STK38, STK38L, STK4, STMN1, STOM, STOML2, STON2, STRAP, STRBP, STT3A, STXBP1, STXBP2, STXBP5, SUB1, SUCLA2,
SUGP2, SUMF2, SUMO1, SUMO2, SUMO3, SUMO4, SUN2, SUPT16H, SUPT4H1, SUPT5H, SUPV3L1, SURF4, SUSD1, SVIL, SVOPL, SYK, SYMPK, SYN2, SYNCRIP, SYNE1, TAB1, TAB2, TAF1, TAF15, TAGLN2,
TANK, TARBP2, TARDBP, TARS1, TARS2, TBC1D15, TBC1D2B, TBK1, TBKBP1, TBL2, TBPL1, TCERG1, TCF7L2, TCOF1, TCP1, TDRD5, TECR, TEFM, TENM3, TEX10, TF, TFAM, TFB1M, TFB2M, TFG,
TFPI, TFRC, TGM1, TGM2, TGM3, THAP11, THBS1, THEM6, THNSL1, THOC6, THRAP3, THUMPD1, TIA1, TIAL1, TIAM1, TIMM21, TIMM44, TIMM50, TJP1, TJP2, TJP3, TKT, TMC1, TMED10, TMED2,
TMED9, TMEM109, TMEM160, TMEM214, TMEM33, TMLHE, TMOD3, TMPO, TMX1, TNFAIP8, TNFRSF1A, TNFRSF1B, TNIK, TNK1, TNK2, TNPO1, TNPO2, TNRC6B, TNXB, TOE1, TOMM20, TOMM22, TOMM34, TOMM5, TOMM6,
TOMM7, TOMM70, TOP1, TOP2A, TOP2B, TOR1A, TOR1B, TOX4, TP53, TP53BP1, TP73, TPI1, TPM1, TPM2, TPM3, TPM4, TPP1, TPR, TRA2A, TRA2B, TRAF1, TRAF2, TRAF6, TRAP1, TRHDE,
TRIM21, TRIM23, TRIM25, TRIM28, TRIM29, TRIM41, TRIM45, TRIM56, TRIP12, TRIP13, TRMT10C, TRMT112, TRMT2A, TRMT6, TRMT61A, TRRAP, TRUB2, TSFM, TSLIG2, TSLIG3A, TSLIG3B, TSLIG3C, TSN, TSR1, TSR2,
TTBK2, TTC9C, TTF2, TTK, TTLL12, TTN, TUBA1A, TUBA1B, TUBA1C, TUBA3C, TUBA4A, TUBA4B, TUBAL3, TUBB, TUBB1, TUBB2A, TUBB2B, TUBB3, TUBB4A, TUBB4B, TUBB6, TUBB8, TUBG1, TUBGCP2, TUBGCP4,
TUFM, TUT4, TWF2, TWNK, TXN, TXNDC12, TXNDC5, TYMS, U2AF1, U2AF2, U2SURP, UBA1, UBA5, UBA52, UBA7, UBAP2L, UBASH3B, UBB, UBC, UBE2K, UBE2L3, UBE2M, UBE2NL, UBE2V1, UBE3B,
UBE3C, UBE4B, UBL4A, UBL5, UBR4, UBR5, UBTF, UCHL1, UCK2, UFL1, UGDH, UGP2, UHRF1, ULK3, UNC45A, UNC80, UPF1, UQCRC1, UQCRC2, UQCRFS1, UQCRH, USP10, USP15, USP24, USP26,
USP39, USP7, UTP14A, UTP18, UTP23, UTP3, UTRN, VAMP2, VAMP8, VAPA, VARS1, VARS2, VASP, VAT1, VCAM1, VCL, VCP, VDAC1, VDAC2, VDAC3, VIM, VPS13A, VPS35, VPS45, VSIG8,
VTA1, VTN, WASHC5, WBP2, WDFY3, WDR1, WDR11, WDR36, WDR45B, WDR48, WDR5, WDR6, WDR62, WDR77, WFS1, WRN, WSB1, WWP1, XAB2, XPNPEP3, XPO1, XPO4, XPO5, XPO7, XPOT,
XRCC1, XRCC4, XRCC5, XRCC6, XRN2, YAE1, YARS1, YARS2, YBEY, YBX1, YBX3, YES1, YLPM1, YME1L1, YTHDC2, YTHDF1, YTHDF2, YTHDF3, YWHAB, YWHAE, YWHAG, YWHAH, YWHAQ, YWHAZ, ZBED4,
ZBTB9, ZC2HC1A, ZC3H11A, ZC3H14, ZC3H15, ZC3H4, ZC3HAV1, ZC3HAV1L, ZCCHC10, ZCCHC3, ZCCHC8, ZFP91, ZFR, ZMPSTE24, ZNF148, ZNF207, ZNF281, ZNF300, ZNF326, ZNF510, ZNF638, ZNF787, ZNFX1, ZRANB2, ZSWIM7,
ZWILCH, ZYX

Link: http://www.ncbi.nlm.nih.gov/gene/3313
